Gene list: Phase 3 - Rapid Repolarisation
Species: Homo sapiens
Database: Enrichr library Reactome Pathways 2024
Set type: genes taking part in a curated pathway
Resource: https://reactome.org/download-data

Genes (9):
AKAP9, KCNA5, KCNE1, KCNE2, KCNE3, KCNE4, KCNE5, KCNH2, KCNQ1
